Organism: Gallus gallus
Source: Gene Ontology annotations
Aspect: molecular function
Evidence codes: IBA biological aspect of ancestor; IEA electronic annotation

Genes annotated directly (4):
- GRM7 (glutamate metabotropic receptor 7): enables, IEA
- GNAZ (G protein subunit alpha z): enables, IEA
- GNAI1 (G protein subunit alpha i1): enables, IEA
- ADGRV1 (adhesion G protein-coupled receptor V1): enables, IBA

GO term: adenylate cyclase inhibitor activity
Binds to and decreases the activity of adenylate cyclase.
Identifier: GO:0010855
Parent terms: is a cyclase inhibitor activity; is a adenylate cyclase regulator activity
